Organism: Homo sapiens
Source: CellMarker 2.0
Tissue: Vagina
Condition: normal

Marker genes (3):
- FCGR3A (Fc gamma receptor IIIa): reported as CD16; experiment (PMID 23260596)
- CD24 (CD24 molecule): experiment (PMID 23260596)
- FUT4 (fucosyltransferase 4): reported as CD15; experiment (PMID 23260596)

Cell type: Neutrophil, Vagina
Cell Ontology: CL:0000775
Papers: Altered CD16 expression on vaginal neutrophils from women with vaginitis. European journal of obstetrics, gynecology, and reproductive biology 2012 (PMID 23260596)
